Organism: Danio rerio
Source: Gene Ontology annotations
Aspect: molecular function
Evidence codes: IBA biological aspect of ancestor; IEA electronic annotation; ISS sequence or structural similarity

Genes annotated directly (1):
- micu1: enables, ISS; IEA

Genes annotated directly: enables, IBA (14):
- syt11a (synaptotagmin XIa)
- syt2a (synaptotagmin IIa)
- syt2b (synaptotagmin IIb)
- syt11b (synaptotagmin XIb)
- syt17 (synaptotagmin XVII)
- syt3 (synaptotagmin III)
- syt9a (synaptotagmin IXa)
- syt1a (synaptotagmin Ia)
- syt13 (synaptotagmin XIII)
- syt10 (synaptotagmin X)
- syt5b (synaptotagmin Vb)
- syt6a (synaptotagmin VIa)
- efhb (EF-hand domain family, member B)
- syt7a (synaptotagmin VIIa)

GO term: calcium ion sensor activity
Binding to and responding, e.g. by conformational change, to changes in the cellular level of calcium ions (Ca2+).
Identifier: GO:0061891
Parent terms: is a metal ion sensor activity
